Organism: Homo sapiens
Source: Harmonizome dataset Reactome Pathways 2014
Set type: pathway

Genes (17):
- FGF4 (fibroblast growth factor 4)
- FGF18 (fibroblast growth factor 18)
- FGF2 (fibroblast growth factor 2)
- FGF5 (fibroblast growth factor 5)
- FGF16 (fibroblast growth factor 16)
- FGF23 (fibroblast growth factor 23)
- FGFR2 (fibroblast growth factor receptor 2)
- FGF1 (fibroblast growth factor 1)
- FGF8 (fibroblast growth factor 8)
- FGF17 (fibroblast growth factor 17)
- FGF9 (fibroblast growth factor 9)
- FGF22 (fibroblast growth factor 22)
- FGF10 (fibroblast growth factor 10)
- FGF3 (fibroblast growth factor 3)
- FGF7 (fibroblast growth factor 7)
- FGF6 (fibroblast growth factor 6)
- FGF20 (fibroblast growth factor 20)

Gene set: FGFR2 ligand binding and activation
Link: http://www.reactome.org/PathwayBrowser/#/R-HSA-190241
